# keratinization

Organism: Mus musculus
Source: Gene Ontology annotations
Aspect: biological process
Evidence codes: IBA biological aspect of ancestor; IDA direct assay; IEA electronic annotation; IGI genetic interaction; IMP mutant phenotype; ISO sequence orthology; NAS non-traceable author statement

The process in which the cytoplasm of the outermost cells of the vertebrate epidermis is replaced by keratin. Keratinization occurs in the stratum corneum, feathers, hair, claws, nails, hooves, and horns.

Genes annotated directly (13):
- Krtap6-3 (keratin associated protein 6-3): involved in, IEA
- Krt17 (keratin 17): acts upstream of or within, IGI with Krt6a PMID:15601842; IGI with Krt6b PMID:15601842
- Il1a (interleukin 1 alpha): involved in, ISO
- Krt2 (keratin 2): involved in, IBA; IEA; ISO
- Krtap6-5 (keratin associated protein 6-5): involved in, IEA
- Krt6b (keratin 6B): acts upstream of or within, IGI with Krt6a PMID:15601842; IGI with Krt17 PMID:15601842 | involved in, IBA
- Cdh3 (cadherin 3): involved in, IEA; ISO
- Abca12 (ATP-binding cassette, sub-family A member 12): acts upstream of or within, IMP PMID:18632686; IMP PMID:18802465; IMP PMID:18957418
- Sharpin (SHANK-associated RH domain interacting protein): acts upstream of or within, IMP PMID:7792947
- Krt6a (keratin 6A): acts upstream of or within, IGI with Krt6b PMID:15601842; IGI with Krt17 PMID:15601842 | involved in, IBA
- Sfn (stratifin): acts upstream of or within, IMP PMID:6174530
- Krt16 (keratin 16): involved in, IDA PMID:11029038
- Gprc5d (G protein-coupled receptor, family C, group 5, member D): involved in, NAS PMID:15086536

Genes annotated directly: involved in, IBA (22):
Gm5478, Krt1, Krt4, Krt5, Krt7, Krt71, Krt72, Krt73, Krt75, Krt76, Krt77, Krt78, Krt79, Krt80, Krt81, Krt82, Krt83, Krt84, Krt85, Krt86, Krt87, Krt90

Further genes annotated to more specific terms (7):
Casp14, Cyp26b1, Tgm1, Sprr1a, Krt10, Tmem79, Cers3

Identifier: GO:0031424
Parent terms: is a multicellular organismal process; part of keratinocyte differentiation
Child terms with annotated genes: cornification (9)
